# myofibrillar myopathy 8

Organism: Homo sapiens
Source: GenCC gene-disease validity submissions

Genes (1):
- PYROXD1 (pyridine nucleotide-disulphide oxidoreductase domain 1): moderate (autosomal recessive, Ambry Genetics); definitive (autosomal recessive, ClinGen) PMID:27745833 PMID:30345904; strong (autosomal recessive, Labcorp Genetics (formerly Invitae)) PMID:27745833 PMID:30515627; strong (autosomal recessive, G2P) PMID:27745833; 1 more

Identifier: MONDO:0014993
